Organism: Mus musculus
Source: CellMarker 2.0
Tissue: Sciatic nerve
Condition: normal

Marker genes (4):
- Itgb4 (integrin beta 4): experiment (PMID 30503141)
- Lmo7 (LIM domain only 7): experiment (PMID 30503141)
- Msln (mesothelin): experiment (PMID 30503141)
- Slc2a1 (solute carrier family 2 (facilitated glucose transporter), member 1): experiment (PMID 30503141)

Cell type: Perineurial cell, Sciatic nerve
Papers: Mesenchymal Precursor Cells in Adult Nerves Contribute to Mammalian Tissue Repair and Regeneration. Cell stem cell 2019 (PMID 30503141)
